# ZNF623 (zinc finger protein 623)

Organism: Homo sapiens
Source: ChEA3 tissue library, other lower GI
Content: genes co-expressed with the factor in samples of this tissue

Co-expressed genes (300):
POGK, LATS1, TRAPPC11, AFF4, MED23, TASOR2, TPP2, RYK, RELCH, RC3H2, XPO4, NCBP1, ICE1, TNKS, RALGAPB, UBR5, ATF2, PDS5A, MED13, RASA1, NCOA3, SEC23IP, AKAP11, CLOCK, SEC24B,
MEX3C, BRAF, FBXO38, RLIM, ZC3H11A, EPC2, HECTD1, EIF4G2, UBE4A, ZNF12, ZMYM4, ATG2B, MKLN1, PCNX4, PLEKHA8, SOS1, ZKSCAN8, MAP3K7, RABEP1, ZYG11B, NFAT5, LRP6, UBR3, ZZZ3, ZNF41,
DICER1, BTBD1, CDK13, OSBPL9, SPAG9, CEP120, RBM12, KIDINS220, RAB3GAP2, EFCAB14, ATE1, KANSL1L, PHC3, EPG5, DNAJC13, PSME4, TNKS2, FBXW11, ZFYVE9, NUP133, UBE3A, WDR48, ANKIB1, MAP4K3, CUL3,
DYRK1A, ZNF75D, SCAF8, ZSCAN29, STAG1, KLHL9, PGM3, SMAD4, BRD10, RANBP2, ATXN7, COG3, TRIM33, SP3, BMPR2, UHRF2, MON2, PIK3C3, DIS3, LTN1, ASXL2, BICRAL, TRIM44, TRIP12, ARIH1,
RNF38, NHLRC2, ZMYM2, ZFP28, ZNF638, HACE1, MIB1, AP1G1, NF1, ATP2C1, PPIP5K2, WDR26, ZSCAN26, ATMIN, WAPL, TENT2, ARHGEF12, TRPM7, RPS6KC1, SLC30A6, WDFY1, MTAP, UBR1, CAMSAP2, TMED8,
ZFP62, STRN, SCFD1, RFX7, ARFGEF1, FHIP2A, ZNF45, CCDC6, RICTOR, SNX13, QSER1, PTPRG, ZFX, NUP160, MATR3, RNF169, DIP2B, MAPK8, HBS1L, NCKAP1, RBM12B, RAB11FIP1P1, ATF7IP, WDR11, GPATCH2L,
RAPGEF2, MRTFB, SF3B1, FBXO30, SS18, TCAIM, NUP58, HCFC2, ZNF207, PPP6R3, IDE, TASOR, CSDE1, MCFD2, MLLT10, OGT, GTF3C4, AQR, ARID2, CAPRIN1, ANKRD28, CAND1, MARCHF7, ZNF621, SEPTIN2,
ZNF736, ASH1L, PRKD3, ZNF841, ZBTB39, FAN1, RPRD1A, ACAP2, COG6, ZNF644, ZNF780B, SLC35A5, ZNF17, FRS2, SLC71A1, DMTF1, ZBED6, PRRC1, RC3H1, BRWD3, ITGB1, MSH6, PEX1, MAP4K5, ATP6V1C1,
MFN1, PJA2, PTAR1, TMEM106B, ZNF518B, MFAP3, ICE2, USP34, FNTA, ZBTB1, FER, GSK3B, PRKCI, SMAD5, DDHD1, ZNF286A, DHX15, MARCHF6, KPNA4, GNAI3, ZNF776, VWA8, TOPBP1, SCYL2, IPO8,
ADNP, NCOA2, NSMAF, PIK3C2A, TCF12, KLF12, LEMD3, KLHL11, OTUD4, WDR36, RLF, USO1, PFN1P2, ADAM10, BLTP3B, ATP10D, RSPRY1, PRMT3, ZBTB44, AHCTF1, GSPT1, OPA1, POLR2M, GTF2I, USP24,
FBXL4, UBXN2B, ZNF235, ELP1, ZNF780A, RUFY2, CANX, TJP1, PUS7L, ARHGAP21, SPG11, WDR19, RBAK, IREB2, CLTC, CDC27, RIC1, KLHL7, NUP50, ADAM17, MIA3, FOXJ3, RALGAPA1, ATP7A, FBXL3,
MEF2A, KPNA1, FEM1B, ZNF81, SMCHD1, CHM, CEP170, CEP95, RNF217, PIK3CA, DLG1, POLR1B, ZBTB11, ATP11C, CAPN7, TTC3, UBTD2, ANGEL2, ZNF28, SMARCAD1, CHD1, PIK3R4, SENP6, CDK19, CACUL1
